Organism: Homo sapiens
Source: GeneSigDB
Tissue: Uterine
Study organism: Human
Platform: affy_HG-U95A
Source paper: PMID 15604209, Table1a1

Genes (105):
- GARS1 (glycyl-tRNA synthetase 1)
- PDS5A (PDS5 cohesin associated factor A)
- ACSM1 (acyl-CoA synthetase medium chain family member 1)
- ZNF230 (zinc finger protein 230)
- RBM4 (RNA binding motif protein 4)
- CRELD1 (CRELD disulfide isomerase 1)
- TUBA1B (tubulin alpha 1b)
- CUL4B (cullin 4B)
- BHLHE40 (basic helix-loop-helix family member e40)
- RUNX1 (RUNX family transcription factor 1)
- COL17A1 (collagen type XVII alpha 1 chain)
- CENPB (centromere protein B)
- JAG2 (jagged canonical Notch ligand 2)
- ATP13A3 (ATPase 13A3)
- SRP14 (signal recognition particle 14)
- COL11A2 (collagen type XI alpha 2 chain)
- MICU1 (mitochondrial calcium uptake 1)
- GLUD1 (glutamate dehydrogenase 1)
- GAD2 (glutamate decarboxylase 2)
- TYK2 (tyrosine kinase 2)
- MATR3 (matrin 3)
- GNB1 (G protein subunit beta 1)
- NUCB1 (nucleobindin 1)
- NISCH (nischarin)
- BET1 (Bet1 golgi vesicular membrane trafficking protein)
- KATNA1 (katanin catalytic subunit A1)
- HAS1 (hyaluronan synthase 1)
- JUN (Jun proto-oncogene, AP-1 transcription factor subunit)
- GTPBP1 (GTP binding protein 1)
- SLC25A5 (solute carrier family 25 member 5)
- FRZB (frizzled related protein)
- MAPRE3 (microtubule associated protein RP/EB family member 3)
- APLP2 (amyloid beta precursor like protein 2)
- PRCC (proline rich mitotic checkpoint control factor)
- CRY1 (cryptochrome circadian regulator 1)
- PXDC1 (PX domain containing 1)
- ARF6 (ARF GTPase 6)
- PTGS2 (prostaglandin-endoperoxide synthase 2)
- ITGAE (integrin subunit alpha E)
- AMELX (amelogenin X-linked)
- ANGPT1 (angiopoietin 1)
- ZNF623 (zinc finger protein 623)
- TMEM158 (transmembrane protein 158)
- L3MBTL1 (L3MBTL histone methyl-lysine binding protein 1)
- STK10 (serine/threonine kinase 10)
- ELL2 (elongation factor for RNA polymerase II 2)
- EFEMP1 (EGF-like fibulin extracellular matrix protein 1)
- PDXDC1 (pyridoxal dependent decarboxylase domain containing 1)
- ACADSB (acyl-CoA dehydrogenase short/branched chain)
- CASP10 (caspase 10)
- ARMCX6 (armadillo repeat containing X-linked 6)
- ERCC2 (ERCC excision repair 2, TFIIH core complex helicase subunit)
- RAB4A (RAB4A, member RAS oncogene family)
- CHD4 (chromodomain helicase DNA binding protein 4)
- SARM1 (sterile alpha and TIR motif containing 1)
- TENT4A (terminal nucleotidyltransferase 4A)
- DAXX (death domain associated protein)
- IK (IK cytokine)
- AKR1C1 (aldo-keto reductase family 1 member C1)
- TGFB1 (transforming growth factor beta 1)
- H4C15 (H4 clustered histone 15)
- PTH1R (parathyroid hormone 1 receptor)
- BNIP3 (BCL2 interacting protein 3)
- ZW10 (zw10 kinetochore protein)
- ABHD5 (abhydrolase domain containing 5, lysophosphatidic acid acyltransferase)
- COPS7A (COP9 signalosome subunit 7A)
- SNCB (synuclein beta)
- KRT16 (keratin 16)
- SLC4A3 (solute carrier family 4 member 3)
- TPT1 (tumor protein, translationally-controlled 1)
- CALCOCO1 (calcium binding and coiled-coil domain 1)
- SRPX (sushi repeat containing protein X-linked)
- IFITM2 (interferon induced transmembrane protein 2)
- GORASP2 (golgi reassembly stacking protein 2)
- MBD3 (methyl-CpG binding domain protein 3)
- SUPT3H (SPT3 homolog, SAGA and STAGA complex component)
- HSPA2 (heat shock protein family A (Hsp70) member 2)
- OGFR (opioid growth factor receptor)
- BCL2L1 (BCL2 like 1)
- UBC (ubiquitin C)
- NRG2 (neuregulin 2)
- CSF2RA (colony stimulating factor 2 receptor subunit alpha)
- ZNF248 (zinc finger protein 248)
- MTA1 (metastasis associated 1)
- THBS1 (thrombospondin 1)
- BAG1 (BAG cochaperone 1)
- STK38 (serine/threonine kinase 38)
- MCM3 (minichromosome maintenance complex component 3)
- EGR2 (early growth response 2)
- RNF19B (ring finger protein 19B)
- POR (cytochrome p450 oxidoreductase)
- SGCD (sarcoglycan delta)
- PDGFA (platelet derived growth factor subunit A)
- CFD (complement factor D)
- S100A2 (S100 calcium binding protein A2)
- CDC42EP1 (CDC42 effector protein 1)
- ASNS (asparagine synthetase (glutamine-hydrolyzing))
- RPN2 (ribophorin II)
- KRT33B (keratin 33B)
- MTHFD2 (methylenetetrahydrofolate dehydrogenase (NADP+ dependent) 2, methenyltetrahydrofolate cyclohydrolase)
- ATOSB (atos homolog B)
- AKAP17A (A-kinase anchoring protein 17A)
- MAST4 (microtubule associated serine/threonine kinase family member 4)
- PAN2 (poly(A) specific ribonuclease subunit PAN2)
- NOTCH3 (notch receptor 3)

Signature: Uterine_Luo05_110genes_2Hr
TABLE 1a. Categorical list of differentially expressed genes in LSMC treated with GnRHa (2h) compared with TGF-  type II receptor antisense-pretreated cells GnRHa 2 h vs. TGF- -RII antisense (P < 0.001) 
